# arthrogryposis

Organism: Homo sapiens
Source: Harmonizome dataset GeneRIF Biological Term Annotations
Set type: biological term
Association: gene-biological term associations from literature-supported statements describing functions of genes
Measurement: association by literature curation

Persistent flexure or contracture of a joint. (Dorland, 27th ed) (Experimental Factor Ontology, EFO_0003857)

Genes (15):
MYH3 TPM2 GLE1 ECEL1 DYNC1H1 MYH8 TGFB3 ZC4H2 PIEZO2 CNTNAP1 SLC35A3 SYNE1 TNNI2 ADCY6 VPS33B
